Set: Increased Susceptibility To Injury MP:0005165
Species: Mus musculus
Database: Enrichr library MGI Mammalian Phenotype Level 4 2024
Set type: genes associated with a phenotype
Resource: http://www.informatics.jax.org/

Genes (72):
Abra Ace2 Adm2 Adora2b Agtr2 Ahr Arhgap21 Birc5 Capn8 Capn9 Ccn1 Cd19 Cd274 Cd2ap Cd55 Cd59a Cgn Clic5 Clspn Cntf Col13a1 Colgalt1 Colgalt2 Dact3 Cr2
Crp Dram2 Fah Foxa2 Gfap Ggnbp1 Gja5 Grm1 Grn Hspa5 Il13ra2 Il27ra Itga1 Klf11 Klhl20 LINC00261 Litaf Lta Mgmt Mir204 Msn Mustn1 Ndnf Neb Norad
Pdgfrb Ptgs1 Rdh13 REG1A Sftpb Spp1 Slc22a4 Slc29a1 Socs1 Sod3 Sspn Stk38 Stub1 Synm Tff2 Tff3 THUMPD3-AS1 Timp3 Tnf Trpv1 Vstm4 Wtip
